Organism: Homo sapiens
Source: miEAA, GO Annotations indirect mature

microRNAs (45):
hsa-miR-106a-5p, hsa-miR-1228-3p, hsa-miR-146a-5p, hsa-miR-146b-5p, hsa-miR-149-5p, hsa-miR-1914-3p, hsa-miR-192-5p, hsa-miR-204-5p, hsa-miR-21-5p, hsa-miR-215-5p, hsa-miR-24-3p, hsa-miR-26b-5p, hsa-miR-297, hsa-miR-3184-5p, hsa-miR-3185, hsa-miR-335-5p, hsa-miR-375-3p, hsa-miR-423-5p, hsa-miR-4271, hsa-miR-4455, hsa-miR-4635, hsa-miR-4645-3p, hsa-miR-4725-3p, hsa-miR-4732-5p, hsa-miR-4783-5p,
hsa-miR-484, hsa-miR-494-3p, hsa-miR-508-3p, hsa-miR-510-3p, hsa-miR-511-3p, hsa-miR-5194, hsa-miR-542-3p, hsa-miR-548c-3p, hsa-miR-567, hsa-miR-574-5p, hsa-miR-6716-5p, hsa-miR-6734-5p, hsa-miR-6738-5p, hsa-miR-6780b-5p, hsa-miR-6783-5p, hsa-miR-6832-5p, hsa-miR-6867-5p, hsa-miR-877-3p, hsa-miR-887-3p, hsa-miR-933

microRNA set: interleukin-1 receptor binding (GO:0005149)
